ONECUT2 (Homo sapiens): relations recorded in MSigDB transcription factor motif sets

ONECUT2 has its expression controlled by AHR; AR; CEBPA; CEBPB; ESR1; FOXA2; FOXO4; GATA1; HOXA9; HSF2; IL10; JUN; LEF1; MAFG; MAZ; MECOM; MEIS1; NHLH1; NKX2-1; NR3C1; PAX3; PBX1; PRRX2; REPIN1; RORA.
ONECUT2 has its expression controlled by SMAD1; TAL1; TCF3; TGIF1; VSX1; ZBTB18.